Structure: rest of interstitium of ventral prostate
Species: Mus musculus
Database: Alliance of Genome Resources curated wild-type expression
Identifier: EMAPA:29848
Parent terms: part of ventral prostatic interstitium
Aspect: anatomical structure

Genes expressed here (11):
- Rspo3 (R-spondin 3): (TS28, RNA in situ)
- Lef1 (lymphoid enhancer binding factor 1): (TS28, RNA in situ)
- Wnt2b (wingless-type MMTV integration siteWNT): (TS28, RNA in situ)
- Dnmt1 (DNA methyltransferase 1): (TS28, RNA in situ)
- Wnt9a (WNT family member 9A): (TS28, RNA in situ)
- Kdm1a (lysine (K)-specific demethylase 1A): (TS28, RNA in situ)
- Wnt6 (WNT family member 6): (TS28, RNA in situ)
- Dnmt3a (DNA methyltransferase 3A): (TS28, RNA in situ)
- Wnt5b (WNT family member 5B): (TS28, RNA in situ)
- Srd5a2 (steroid 5 alpha-reductase 2): (TS28, RNA in situ)
- Wnt2 (WNT family member 2): (TS28, RNA in situ)
